Atad2 (ATPase family, AAA domain containing 2)
Mus musculus, TFLink, small- and large-scale evidence

Targets (5):
9930022D16Rik, Ecel1, Haus5, Kcna6, Kcnj2
